# tibia-fibula pre-cartilage condensation

Organism: Mus musculus
Source: Alliance of Genome Resources curated wild-type expression
Aspect: anatomical structure

Genes expressed here (20):
- Acan (aggrecan): (TS21, RNA in situ) PMID:10580848
- Col1a2 (collagen, type I, alpha 2): (TS21, RNA in situ) PMID:10580848
- Col2a1 (collagen, type II, alpha 1): (TS21, RNA in situ) PMID:10580848; (TS21, RNA in situ) PMID:26542169; 1 more
- Erg (ETS transcription factor): (TS21, RNA in situ) PMID:26542169
- Fam181b (family with sequence similarity 181, member B): (TS21, RNA in situ) PMID:26407640
- Fancc (Fanconi anemia, complementation group C): (TS21, RNA in situ) PMID:8789444
- Hoxc10 (homeobox C10): (TS21, knock-in reporter) PMID:19623272
- Hoxd11 (homeobox D11): (TS21, RNA in situ) PMID:8625796
- Hspg2 (perlecan (heparan sulfate proteoglycan 2)): (TS21, RNA in situ) PMID:26428891; (TS21, immunohistochemistry) PMID:26428891
- Ltbp3 (latent transforming growth factor beta binding protein 3): (TS21, RNA in situ) PMID:7730318
- Matn1 (matrilin 1, cartilage matrix protein): (TS21, RNA in situ) PMID:26542169
- Mepe (matrix extracellular phosphoglycoprotein with ASARM motif (bone)): (TS21, immunohistochemistry) PMID:26428891
- Mmp14 (matrix metallopeptidase 14 (membrane-inserted)): (TS21, RNA in situ) PMID:30822518
- Mmp2 (matrix metallopeptidase 2): (TS21, RNA in situ) PMID:30822518
- P3h1 (prolyl 3-hydroxylase 1): (TS21, RNA in situ) PMID:19272164
- Ptch1 (patched 1): (TS21, RNA in situ) PMID:11748145
- Runx2 (runt related transcription factor 2): (TS21, RNA in situ) PMID:10213384
- Spred2 (sprouty-related EVH1 domain containing 2): (TS21, knock-in reporter) PMID:20882678
- Timp2 (tissue inhibitor of metalloproteinase 2): (TS21, RNA in situ) PMID:30822518
- Trpv4 (transient receptor potential cation channel, subfamily V, member 4): (TS21, RNA in situ) PMID:19272164

Identifier: EMAPA:17741
Parent terms: is a hindlimb pre-cartilage condensation; part of lower leg mesenchyme
